Organism: Homo sapiens
Source: Harmonizome dataset GO Biological Process Annotations 2015
Set type: biological process

Genes (35):
- AK9 (adenylate kinase 9)
- ALDOA (aldolase, fructose-bisphosphate A)
- ATP5F1A (ATP synthase F1 subunit alpha)
- ATP5F1B (ATP synthase F1 subunit beta)
- ATP5F1C (ATP synthase F1 subunit gamma)
- ATP5F1D (ATP synthase F1 subunit delta)
- ATP5F1E (ATP synthase F1 subunit epsilon)
- ATP5MC1 (ATP synthase membrane subunit c locus 1)
- ATP5MC2 (ATP synthase membrane subunit c locus 2)
- ATP5MC3 (ATP synthase membrane subunit c locus 3)
- ATP5ME (ATP synthase membrane subunit e)
- ATP5MF (ATP synthase membrane subunit f)
- ATP5MG (ATP synthase membrane subunit g)
- ATP5MGL (ATP synthase membrane subunit g like)
- ATP5PB (ATP synthase peripheral stalk-membrane subunit b)
- ATP5PD (ATP synthase peripheral stalk subunit d)
- ATP5PF (ATP synthase peripheral stalk subunit F6)
- ATP5PO (ATP synthase peripheral stalk subunit OSCP)
- ATP6V0A1 (ATPase H+ transporting V0 subunit a1)
- ATP6V0A2 (ATPase H+ transporting V0 subunit a2)
- ATP6V0A4 (ATPase H+ transporting V0 subunit a4)
- CHCHD10 (coiled-coil-helix-coiled-coil-helix domain containing 10)
- DMAC2L (distal membrane arm assembly component 2 like)
- LDHC (lactate dehydrogenase C)
- MT-ATP6 (mitochondrially encoded ATP synthase 6)
- MT-ATP8 (mitochondrially encoded ATP synthase 8)
- NIPSNAP2 (nipsnap homolog 2)
- PKLR (pyruvate kinase L/R)
- PRKAG2 (protein kinase AMP-activated non-catalytic subunit gamma 2)
- SLC25A13 (solute carrier family 25 member 13)
- STOML2 (stomatin like 2)
- SURF1 (SURF1 cytochrome c oxidase assembly factor)
- TCIRG1 (T cell immune regulator 1, ATPase H+ transporting V0 subunit a3)
- TGFB1 (transforming growth factor beta 1)
- VPS9D1 (VPS9 domain containing 1)

Set: atp biosynthetic process
The chemical reactions and pathways resulting in the formation of ATP, adenosine 5'-triphosphate, a universally important coenzyme and enzyme regulator. (Gene Ontology, GO_0006754)
Link: http://amigo.geneontology.org/amigo/term/GO:0006754
